Organism: Mus musculus
Source: Alliance of Genome Resources disease annotations
Evidence codes: IEA electronic annotation

Associated genes (6):
- Muc1 (mucin 1, transmembrane): implicated via orthology, IEA based on MUC1 (Hsa)
- Muc2 (mucin 2): marker via orthology, IEA based on MUC2 (Hsa)
- Muc4 (mucin 4): marker via orthology, IEA based on MUC4 (Hsa)
- Muc5ac (mucin 5, subtypes A and C, tracheobronchial/gastric): marker via orthology, IEA based on MUC5AC (Hsa)
- Muc6 (mucin 6, gastric): marker via orthology, IEA based on MUC6 (Hsa)
- Zfhx3 (zinc finger homeobox 3): marker via orthology, IEA based on ZFHX3 (Hsa)

Further genes annotated to more specific terms (1):
- Stk11 (serine/threonine kinase 11)

Disease: mucinous adenocarcinoma
An adenocarcinoma that derives from epithelial cells originating in glandular tissue, which produce mucin.
Identifier: DOID:3030
Synonyms: Colloid Carcinoma; colloid carcinomas; Mucinous Adenocarcinomas; Mucinous Carcinoma; mucinous carcinomas; mucin-producing adenocarcinoma
Parent terms: is a adenocarcinoma; is a Cystic, Mucinous, and Serous Neoplasms
Child terms with annotated genes: cervical mucinous adenocarcinoma (1)
